Macular Dystrophy
Homo sapiens, Harmonizome dataset DisGeNET Gene-Disease Associations

Macular dystrophy is a nonspecific term for premature retinal cell aging and cell death, generally confied to the macula in which no clear extrinsic cause is evident. (Human Phenotype Ontology, HP_0007754)

Link: https://www.disgenet.org/browser/0/1/0/C0730292
Set type: disease
Association: gene-disease associations curated from genetic association studies
Measurement: genetic association by data aggregation from genome-wide association and other genetic association studies

Genes (142):
ABCA4 ACTN4 AHSA1 AIMP2 AKT1 AKT3 ALB ALDH3A2 AMD1 ANGPTL4 ANXA1 ATF6 BCL2 BEST1 BMP4 CALB2 CAT CAV1 CCL5 CD19 CD27 CD40LG CD80 CDH3 CDKN2A
CDKN2D CEP290 CERKL CHST6 CNGA1 CNGB3 COL10A1 COL18A1 CRB1 CRK CRP CRX CTNNA1 CUL4B DDIT3 DDN DEPDC5 DYNC1H1 ECM1 EFEMP1 EGF ELOVL4 ERG EYS F9
GABPA GNB3 GNGT2 GPT GRAP2 GUCA1A HAMP HDAC11 HLCS HSPA5 HTN3 IL13 IL23A IL2RA IL2RG IL6 IMPG1 IMPG2 INF2 ISG20 KDR KIF2A KIF5C KRT12 KRT3
LCAT MADCAM1 MAPK1 MAPK14 MAPKAPK3 MFSD8 MIF MLYCD MTOR MUC1 MYOM2 MZB1 NFE2L2 NIPAL1 NPHS1 NPHS2 NPRL2 NPRL3 PACC1 PCARE PDCD1 PEX1 PITPNM3 PLA2G1B PLAT
PLB1 POLDIP2 PROM1 PRPH PRPH2 RAB28 RBFOX1 RDH5 REG1A RNF19A ROM1 RP2 RPE RPGR RPL17 RPL23 S100A4 SCN1A SECTM1 SLC19A1 SLC35A2 SOD2 SPG7 STAT3 TAT
THSD7A TIMP3 TLR4 TNF TSC1 TSPAN7 TST TUBA1A TUBA1B TUBB3 TUBG1 UBA52 USH2A VEGFA WDR62 XBP1 YWHAZ
